Organism: Homo sapiens
Source: HumanCyc, ConsensusPathDB

Genes (7):
HSD17B3, SRD5A2, HSD3B1, SRD5A1, CYP17A1, HSD3B2, AKR1C3

Pathway: androgen biosynthesis
